GO term: D-ribose metabolic process
Species: Candida dubliniensis CD36
Database: Gene Ontology annotations
Description: The chemical reactions and pathways involving D-ribose (ribo-pentose). As beta-D-ribofuranose, D-ribose forms the glycose group of all ribonucleosides, ribonucleotides and ribonucleic acids, and also of ribose phosphates, various glycosides, some coenzymes and some forms of vitamin B12.
Identifier: GO:0006014
Synonyms: D-ribose metabolism
Parent terms: is a pentose metabolic process
Aspect: biological process
Evidence codes: IEA electronic annotation

Genes annotated directly (1):
- RBK1 (putative ribokinase): acts upstream of or within, IEA
